Organism: Homo sapiens
Source: miEAA, miRBase Cluster precursor

microRNAs (2):
hsa-mir-616 hsa-mir-6758

microRNA set: chr12 57512688 57519259
